Gene set: PMC6080909-JEM 20171312 TableS1.xlsx-Each THP1 Pulldown Expt Targets-Unnamed 5 GLI2
Species: Homo sapiens
Database: Enrichr library Rummagene transcription factors
Study: PMC6080909
Set type: gene sets mined from supplementary tables of open-access papers
Resource: https://rummagene.com/

Genes (326):
POU2F2, RAB2A, SNX32, KIR2DL5B, SMCHD1, SNAP29, CCDC15, TMEM115, ATXN7L1, TCP11L1, PTPN2, TAF5L, ZPR1, CDKN1B, TRIM24, CINP, RAD23B, NR1D1, SKIL, CREB3L1, ULBP3, ERH, RPS7, KCTD20, KIR3DL3,
CDK6, AVL9, KCNE1, GIMAP6, TMTC3, WDR82, PRPF8, RELA, CYB5R4, FNTA, IFIT1, TAB2, POU2F1, SPAG7, CASP4, GOLGA5, PIP4K2A, LPCAT3, NME4, MTF1, RAB22A, MAX, ZMYM5, CALM3, SLAIN2,
SSBP2, TCERG1, ZRANB1, ZNF383, RLIM, COX6B1, CD55, CD40LG, ZNF780B, MITF, ECM1, SLC61A1, PDLIM1, PEX3, RPS27A, CPSF7, CNKSR2, OXR1, TMSB15A, RGS18, CAMTA2, VANGL1, SNRNP200, RBMS2, SCAI,
ANXA1, ZCCHC9, BHLHE40, TMEM131L, KCNJ2, CLINT1, P2RX4, OR2B11, ULBP2, PHC2, TMED2, JTB, USP32, PLK2, LRRC28, CFAP141, SDC3, LRRC8B, DEPDC5, MAML3, PKP4, RUFY2, SIPA1L2, PLP2, CRYBB1,
USP6, TMEM255A, IRAK4, KMO, VEZT, KIR2DL5A, H1-4, TLE5, POLE2, CHTF8, SERPINB10, TOMM34, AP3D1, PPIP5K2, LAMTOR1, TBPL1, TIPE2, EIF3D, WDR75, ATF7IP, KIR2DL2, KIR2DL3, CXCL11, HAPSTR1, IKBKG,
DDX19B, KIR2DS5, CANX, MUC1, KIR2DL1, ATF7IP2, APPL2, TPD52L2, ITGB1BP1, RPS5, DDX19A, RAB11A, ARL15, CNR1, MBD6, CALML4, AAK1, SEPTIN4, PRPF18, TSPYL6, MRPS28, DIABLO, CASP5, SNX11, VHL,
MANSC1, SLC10A7, ST3GAL6, MRPL39, ZNF382, OPN1SW, PHKB, SMNDC1, KIR3DL2, SMPD2, FLOT1, PAQR3, KIR2DL4, IKBKE, VARS1, KIR2DS2, SLA, CNOT11, CPEB3, FYB1, SAMM50, LIPT1, PCNX1, HAUS2, HNRNPC,
RB1CC1, RAP1A, ZNF473, R3HDM1, PAN2, NUPR1, LCORL, TBC1D14, ATP5F1C, G6PD, NARS1, PRSS23, TFG, SLC48A1, NDUFV3, HNRNPCL1, DAZAP2, TMEM216, PLEKHA3, CCDC90B, VPS54, PCBD1, TMEM126A, HOXA7, NCOA6,
TIMM9, YOD1, DCAF12, PRDM1, IK, ALG3, SMAD5, CARF, RBM22, ATOSB, MAP3K12, TSPYL1, LETM2, LSM2, RPL34, TLR4, NDUFA12, LRRFIP2, KIR2DP1, NDUFB10, GINS2, SCAF11, DPH3P1, PDE6D, TOMM20,
INTS14, ANAPC5, APC, KIR3DS1, JAGN1, EPC2, PEAK1, MAML2, SGPL1, KIR2DS4, USP38, SLC9A6, SKI, IGSF6, HNRNPUL1, IGF1R, TMX2, HOXA1, LSM3, NOCT, KIR3DP1, TRERF1, TMLHE, FAM168A, ASB12,
MEX3C, KAT7, KIR3DL1, LGALS2, TNRC6A, TRAM2, DNAJB4, SPP1, SERTAD2, CEP43, ALG5, LAMP3, MAPK3, NUDT4, GLTP, DCP1B, PRDM4, TTC17, NR6A1, E2F4, DPH3, GBP5, ULBP1, STK17B, RTCB,
KCTD10, NPM1, MFHAS1, ZNF780A, KCNE3, PEX13, TESK1, RFX7, ZNF770, THG1L, USP22, RCC2, NAA20, HNRNPK, FAM222B, TBX15, DDHD1, TLR2, NUP54, ZC3H6, TENT2, CYTIP, ZCCHC4, KIR2DS1, SART3,
TXNDC16, DERPC, LCP2, PLAGL1, SNX9, YIPF1, RPRD2, TAGAP, PRKAG1, KIR2DS3, TRHDE, ERC1, IFIT1B, HNRNPCL4, HNRNPCL2, PDK2, CDK16, CFAP97, PCGF5, JUNB, PHF21A, TMEM154, MPEG1, ADAP2, HNRNPM,
TMEM144
